Gene list: superficial stratum of cerebellar hemisphere
Species: Mus musculus (genes given as human orthologs)
Database: Harmonizome dataset Allen Brain Atlas Adult Mouse Brain Tissue Gene Expression Profiles
Set type: tissue
Association: gene-tissue associations by differential expression of gene across tissues
Measurement: gene expression by in situ hybridization

High expression (1432):
FNDC10, GALR3, AMELY, CD6, TATDN2, TBL1X, KCNK10, IGLON5, SRGAP2, SNAI2, CD300A, SP7, ELAVL3, TMEM174, NFIA, MYBPC3, TCOF1, ST8SIA6, FGF14, LNX2, GDNF, STK10, PAGR1, CD37, RUNDC3B,
CXXC5, RPS6KA1, NUMB, WSCD2, FABP2, STAP2, NHERF1, SPHK2, HECTD4, GPR137C, TEX13A, MYOG, GFM2, CCDC33, ALG3, POU5F1, PRX, RASAL3, SLC9A5, ZNF717, FOXP3, POLR3GL, FKBP5, ZNF710, FERRY3,
PPP1R10, INSM1, ZBTB46, SEC14L2, ARHGAP33, FCGR1A, TMEM91, PLCH2, NFATC4, SYBU, PLA2G2F, MYADM, PELP1, SIK2, ISX, MMP25, ZNF219, TMEM177, COMMD7, LRRC32, PLA2G2E, LURAP1, MYOD1, H1-0, BHLHA9,
ZIC2, MESP2, RNF43, PCDHGA8, FUNDC2, PYCR1, PHACTR3, ANXA6, SH2D1B, THOC2, RBM20, RAPGEF4, DCTN1, SPTB, SOX30, GPRC5C, NCKAP5, SMARCD2, ZMIZ1, SNAI1, PIM1, GFY, SMARCD1, WRAP53, ASPH,
ECE1, SPATA31G1, HOXC13, PDX1, UNK, RPGRIP1, TMEM132A, RGL3, CRTAM, NFE2, AVEN, PLA2G5, MNAT1, PCDHGA5, PTPRB, CREB3L4, MORC2, INPP5B, PARP6, PEX10, CDH15, ITFG2, PRR29, CA4, AHR,
CDK5R2, SYT12, CRTC1, SKI, ARFGAP1, PATL1, DNAJC12, PWWP2A, VMAC, NFIC, DRC5, RAI2, PHF8, ATN1, SUSD6, MTUS1, ANKRD53, TPST2, KY, A4GNT, TMC8, GID8, AMER3, ZHX3, PSEN2,
ASRGL1, CRTC2, SLC16A11, NKAIN1, TIGD5, MID1IP1, SLC25A16, PROKR1, ZNF687, GIT2, XYLB, GPR33, PLAG1, SLC7A8, NBR1, DGKK, TMEM145, SSH2, ANKRD52, TMEM154, RSPH6A, LALBA, SUZ12, CCNI, AMBRA1,
PPP1R15B, EXPH5, RPP25L, ST8SIA2, DIDO1, PIWIL1, MPP7, CELF4, ODF2, MAN2A2, CPSF7, TCF20, MYL1, FOXH1, SMG1, DVL2, GAL3ST3, ITCH, HELZ, ARHGAP26, CLEC16A, TAF1C, ANKRD42, PLEKHG6, IL2RB,
TBX10, BANF1, APEX2, AKT2, PCDHGB4, ACKR1, MARCHF4, CARD6, TMEM266, UBN2, PSORS1C2, RAB21, PCDHGC3, TOR3A, NOBOX, WNT3, CNOT3, TMC5, ATXN7L1, CNKSR3, ST3GAL2, UBL7, WDR82, SIKE1, LRRTM3,
ADAM11, SHPRH, JMJD1C, CBLB, ERC1, ARL11, MAX, CIRSR, STK17B, FRS2, OR51B6, PTPN21, POLR1B, SRI, DELE1, TIPE2, KAT6A, ZNF583, CBLN3, CDC42EP4, DNM3, PNPLA3, FOXA2, ZNF12, GOPC,
PTPRR, HIF3A, SOX14, GALNT13, PLA2G4D, DOT1L, RAB43, TNC, SMOX, SAMD8, AIG1, TREH, SNRK, TAS2R14, CDCA5, SIX2, FAM167A, COA5, XKR7, VPS9D1, CHD7, CDC42EP1, ZFP82, HEPACAM, PPP6R2,
AIFM3, CCNT2, PLXDC1, TRIM3, ZNF641, MTCH2, CCND1, NAV2, TFAP2B, ETV4, ENDOV, BOC, PSCA, GSAP, WNK2, TMEM89, ADAMTS12, SOWAHB, SETD2, P2RY6, RGMA, FAM117A, SLC35C1, CHD8, DGKD,
PRDM16, COL18A1, PCED1A, POU2AF2, PSPC1, HOXC5, PCDHGA4, CYBB, HOXD1, GNG13, FSD2, PEPD, ACSBG1, TSPAN9, SEBOX, CEP72, ISY1-RAB43, FGD3, ZNF282, KCNC1, CMKLR1, STX1B, C19orf67, PTPN22, IBTK,
FGF7, ETV1, TBC1D22B, OTOG, LIN7A, DMRTC2, ALS2, PMM2, ARFRP1, DUSP5, MED12, ZBTB44, MEGF10, NEUROD2, SERTAD2, SHANK3, CELSR1, ZNF322, DPF3, GRID2, CABP5, PALM, TEP1, SMC6, ADCK2,
KLF4, EFHB, VPS37D, LGI4, PPM1B, PRKX, RALY, HOXB9, GOLGA7B, INPP5E, PBX2, KHNYN, CAMKK2, FOXD3, ZNF846, HERPUD2, UNC119B, VPS13B, PLPP6, PCGF2, METAP2, KIF13B, SLC9A3, PCP2, VSIG4,
SAP130, PIK3R3, MTSS1, PRAG1, PTPRM, RPRD2, ROBO3, ARK2N, CABLES1, PCDHGB6, GATA4, PCDHGA7, HEG1, CNOT4, IL16, CDH18, KCNT1, ROR2, PCCB, CYP4A22, MPZL1, E2F7, SAXO5, ELOVL4, PLEKHO2,
TUSC2, SYNDIG1, SYNE1, TRMO, E2F3, ARHGAP31, EMC10, SDF2L1, GDPD1, DUSP9, EEF1AKMT1, TTLL5, SERPINB9, STK32B, STRC, TMEM230, PLEKHD1, CHN2, SRRT, LHX1, ZNF608, RPRD1B, TRIOBP, BRD10, TJP2,
GPR63, TEX261, IGF2BP2, TRIL, SEPTIN2, PAXBP1, FOSL1, GAREM2, EXOC3L2, SNED1, SLC25A19, FZD7, MST1R, ATP2A3, ABL1, BTG1, C6orf136, RRP1B, GPC6, CHERP, SLC1A6, BDKRB1, IRF2BP1, SFTPA1, NEUROD1,
TMEM41A, DZIP3, TMEM243, FMOD, LHPP, KLHL3, OPN3, ALOX5AP, HDAC8, NDUFB7, RIMS2, GRIN2C, TBX4, FOXN4, NUMA1, CDK16, TNFRSF13B, KCTD12, MPIG6B, ARAP1, TFF1, GSKIP, THEM4, EBF1, ANKRD40,
FSHR, FKRP, SOS1, GPBAR1, VPS36, INPP4A, KATNB1, BRD2, CEP76, MIA3, HOPX, WDR36, POU2F1, CCL3L3, SLC35D4, MYADML2, POGK, GPR142, TIMP4, SLC41A3, PTPRZ1, PLCB3, CBLN1, HIPK1, XAB2,
LMNB2, LOC100507656, SPRY3, GABRA6, FAM107B, RDH11, BRPF1, ECM2, MPEG1, ATF5, KIT, BRMS1, GSTM2, SLC4A4, SLC20A2, ASIC1, GOLGA1, SPHKAP, PRPF38B, RNF182, KITLG, PIEZO1, MMP24, KIRREL3, INSM2,
GABPB2, CALHM2, HEATR5B, TTC28, HIPK2, CNR1, IL25, BCAR1, P2RY13, RCOR2, RAD9A, ZDHHC14, TRIM29, SLC66A2, GCM1, PPM1D, MUC6, PCSK6, LIMD2, PITPNM1, SDR9C7, STMN2, WASF2, EMC7, ARHGAP5,
MS4A1, HBEGF, CDIN1, GATAD2A, PDE5A, DAO, RBFA, GJA5, SRCAP, TGIF2, GALE, VGLL3, RETREG3, PIGS, GDF10, WWC2, FAR2, PTPN9, VASN, ZFP36L1, MPP3, IRF5, FNBP1, CYP2C8, CYTH3,
SELENON, MALT1, LGR4, UCMA, TOLLIP, NLRP10, TMEM109, HEY2, GRM4, HOMER3, KCNJ9, CCDC171, IMPDH1, SLC12A3, HPS4, ABLIM1, TKT, IQGAP3, PI16, RASA3, LAMTOR1, GLDC, RHOD, KHSRP, CD200R1L,
EHD2, PSD2, HNRNPM, SPATC1, TKFC, PCBP4, VPS33A, MLLT6, NT5M, TLX3, TNFSF12, UPK2, CNIH4, CASQ2, TMEM225, UBASH3B, APPL2, LYAR, CEP295NL, TMEM37, TMEM59L, CUL3, SNRNP200, RHBDL3, TRPC3,
AADACL4, GRIK2, STRN3, THRAP3, PAPPA2, PDP2, HOXD3, CCNK, SFXN5, NXPH3, NPPC, POLE4, HHEX, TIE1, FAM107A, CDKN1B, NOL10, NABP2, GLIPR1L2, RTEL1, RNF19B, PTCHD4, RELN, WIPI1, CTBP2,
WASF3, STOM, FXN, TMEM120A, FOXP4, HEYL, TREML1, CASR, EDNRB, RIMS1, SYVN1, NAT8B, PCDHAC2, CDK5RAP2, KLF3, ITPRIPL2, PCGF1, RUNX1T1, NEURL1, MROH9, NEK2, CIZ1, DAP, DAB1, POLR3K,
CDH22, WIZ, CXCR1, ADGRF2P, SLC22A4, LXN, SMARCC2, TMEM100, GSTM5, PHACTR4, LCAT, STXBP5L, ZNF488, GIPC2, PRKG1, CKAP4, FOXO3, TTLL4, METRN, DMRTB1, SPATA3, PXK, CALB2, HEY1, POP4,
ZP1, ZRANB1, ZC3H4, CCPG1, SPRY4, SON, DIPK2A, PAX6, CNTFR, PEX13, HK2, ZNF473, CATSPER1, AFF1, KRTAP13-2, B3GALNT2, PCDHGA1, CORO2B, ZC3H12A, ANAPC11, DVL3, PHLDB1, KDM5C, SYNE2, PGGT1B,
DNAL4, ETS1, CDC42BPA, RUBCN, MTG2, ABRAXAS1, PTGIR, RHOJ, TAFA3, PITPNM3, PODNL1, SLC36A3, HTRA1, LMX1A, B3GNT5, HPCAL1, ATL2, ATP6V0D2, UPK1A, SH2D4B, KLHL30, KANK2, ICMT, USP36, ADAMTS4,
KNDC1, CEP126, TTPA, DGKZ, ZNF445, KRT84, NREP, USP24, CCDC92, PPDPF, KCTD2, ROMO1, GLI1, ZCCHC8, ZHX2, SESTD1, EPB41L1, C12orf42, THAP12, DUSP10, CHST4, SEC61A1, PTAR1, CILK1, SHPK,
YKT6, SOX6, DDX31, PHF3, PRRG1, KCNK4, NUP107, NTN1, LFNG, SCNM1, THAP11, PPP2R5B, SNRNP40, ATXN7, C15orf61, NFIX, PFKFB4, ZNF316, PAN2, LPAR2, MLPH, KCNIP4, CFL1, TSPAN11, PTGIS,
LRIG1, TP53I11, SMC3, POU4F2, GAPT, MCC, NFE2L3, PAQR6, MTCL1, TTLL3, SLC25A18, PHC2, RGS3, YPEL2, CYP4F12, CHRND, ACOT2, CLCN1, PAX2, PKP3, CIB4, TM6SF1, GCM2, ROBO4, CCL13,
ZNF865, GTF2H4, FOXK2, INSIG2, PREX2, XKR5, SLC1A3, NUMBL, KIF13A, CALHM6, CD28, OLR1, APH1B, CADM3, ZIC1, STAC, SH2B1, MLEC, RBMX, ZC3H12B, DPP6, PUM2, KCNIP1, ZNF202, FANCG,
SH3GL1, TXLNB, PROK2, MAMDC2, GPAM, PPP1R17, CREG1, XRCC1, SSC5D, C1orf21, PPP6R1, CA5B, NMNAT1, RFX4, CTDSP1, PHF10, CXCL14, LRCH1, BCL6, NRTN, PIWIL4, ECHDC1, CBLL1, RAB4A, CERK,
MDK, HES3, NAA30, CCR8, TMEM108, COX6B2, CAPN15, H4C16, MS4A13, LDB1, SAXO2, HIC1, COL27A1, SCYL2, SVIL, MYBPC1, SH3GL2, RXYLT1, NPAS3, RO60, MRPS25, A2M, ERRFI1, MICALL1, GPR132,
RHBDF1, SEPTIN3, CCDC137, VWA5B1, CTRB2, KCNA10, ATP2B3, ZDHHC6, USP28, PPFIA1, RAB5B, ABCG1, ARAP3, VAMP7, CNBP, ARHGEF37, RMDN3, TBCCD1, DNASE2B, TMEM47, PRM3, ASTN2, DHTKD1, LIMD1, IWS1,
CSE1L, IFTAP, LEMD2, ZNF521, PRSS57, XCR1, HSD11B1, HOXA3, CRHR1, PLXNB2, RAD21, CBFA2T3, OR1N2, RIMS3, NOTCH1, KRT27, MFSD11, ITGB1BP1, LGR6, PIGK, LY6G6C, LUZP2, EN2, TBX3, DENND4C,
CNPPD1, NYAP2, RMND5A, SAPCD2, KCNN3, MNT, C8orf76, SLC6A1, MINDY2, MYO10, FGF1, HTR1B, JARID2, KLF5, ARHGEF26, SLC6A17, RAMP2, MPV17L2, COA4, SMC1B, NWD1, TMEM151B, SPATA21, AGFG2, PCDHGA9,
ZBTB22, BIRC2, GM2A, NCK1, SLC35D1, HTR5A, MUTYH, SP6, FOXF2, SIL1, ZFPM2, AP1AR, SLCO4A1, THOC7, CA7, PRUNE2, PCDHGB7, ST6GALNAC4, PDE9A, KCNK13, EVA1C, PDHX, RNF181, TERT, SDC3,
C9orf78, TSLIG3A, TNS3, IZUMO1R, IFFO1, SCN2B, SACK1A, DHRS3, COX11, TSPAN15, TEX2, SFXN4, SNAPC4, OTUD7B, PTPN2, PES1, NUP188, ZNF598, LRP8, PRDM14, ANKDD1B, RPS6KB2, GPR37L1, GOLPH3, PDCL,
PREX1, RPH3A, SCNN1B, CNTN6, MSN, MAZ, UBE2L3, RCVRN, TRIR, JUP, PPP1R18, STK36, CWF19L2, BLK, RCAN3, CADPS2, GPR180, LHX5, FAM78B, SMIM24, SH3BP1, KCNA6, ARHGEF19, GTF3C4, NR1I2,
OR51E1, IFNGR2, SLC13A4, STAG1, GATA5, RBM39, GTF2H2, EPN3, HOXD12, QRFP, BUD13, SVEP1, MYORG, EPHA2, VIM, G6PD, ZWILCH, SERINC2, TNFRSF1A, INTS11, PIP5K1C, IL13, AGBL5, DEGS1, RLIG1,
LAPTM4B, PLA2G7, ARHGAP20, TXNL4B, PTPRC, RBM8A, RGS8, TESC, DEPDC5, RAB3D, RAPGEFL1, LRCH4, BTBD3, GIPR, LINGO3, ARRB1, POMC, HS3ST1, DIRAS2, ICOS, HK3, ANKLE2, PLA2G4E, PRSS33, NUP62,
LRRFIP1, GNAQ, SHISA6, TMT1B, CPM, GLDN, CD248, TCF4, RORA, ADAMTSL1, SPSB1, LSMEM1, LPCAT3, PAG1, MORC4, TBC1D7, ZC3H18, TXNDC15, KDM7A, ANO9, SLCO5A1, PHTF2, CRKL, ORAI3, RNH1,
SUN1, ZNF317, DPY19L3, RYK, SLC6A6, SOBP, SAMD14, STRIP2, LYPLA2, PCDHGB2, COL5A1, ADPRHL1, SYNPO, CITED2, ZNF775, MEGF11, ITGA6, HYLS1, CCDC63, DDX46, TAF7L, SRL, SOS2, INPP1, OXGR1,
PLCB4, NTM, RAB10, CERCAM, APAF1, ATP4B, C20orf173, JAGN1, ABHD3, SSU72, TEAD1, SLC7A10, PLTP, POLR2E, UBTF, DUS3L, HMX2, RAB20, PXN, GRIA4, C8A, XKR8, HIF1A, MIDN, FAAP100,
ARHGDIB, RTTN, MEF2D, ARHGAP21, RFTN2, MRPL55, TMEM86A, ITGA3, DHX33, MAPKAPK2, GDF2, ASGR1, LCP1, PSIP1, TOM1L1, SLC25A42, TRAF3IP3, ASB2, ALPK2, TSPAN31, CCDC28B, YIF1B, FITM1, GNA13, TLE3,
ZCCHC4, TRAPPC6A, SH3RF2, ESAM, ACER1, PTCHD1, SGCG, CTHRC1, VAMP3, ADISSP, UBR7, SELENOS, GMIP, CTNNA2, CNPY1, SCRN1, CCDC9, DTD2, CIMIP2B, SSH1, SHISA2, ATP1B2, PLCZ1, MRPL9, ARMH4,
SCNN1A, HCFC1R1, STYK1, SUMO2, MYBL2, PIK3R6, STK35, KRT40, GPR20, LRRC20, FZD1, HERC3, RICTOR, UNC13D, WHRN, SRRM4, THSD7A, LRRC18, ADORA2B, CCDC169, KCTD18, KIF16B, JPH4, ARAP2, IER3IP1,
FIZ1, BARHL2, P2RX4, PAPSS2, MYCT1, MAPKAPK3, DTX1, HCN4, TMEM150B, TLNRD1, FDXR, BRF1, MEX3A, AUTS2, DYNLRB2, LDLRAD3, MRGPRF, CGRRF1, GARIN5B, ZBTB4, GPD1, ALKBH4, TRIO, CXCR5, ZNF292,
CSDC2, DEF8, CHML, INCENP, USP49, CLDN5, PPP1R16B, FAM234A, USPL1, CLN6, DHRS4, TST, CXCR3, KRT39, SMAGP, RYR1, SPATA46, PAX1, MRTFB, ATP13A4, ZNF346, MRC2, RIC1, DIPK1B, MRPL17,
JRKL, HBP1, EEPD1, PIN1, MEN1, ROCK1, BOLA3, RASGRP4, CPPED1, MFAP3L, KMT2C, GPR149, PCDHGA2, LGR5, ZNF777, TOMM40L, ZFAND4, DCTN5, CDT1, CAMK2B, RNF25, TAX1BP3, GUCA1B, YIPF3, INPP5A,
MEAF6, EXOC6B, NRG2, DKK4, HSF1, GNAO1, CACTIN, ZBTB42, CYTL1, TAS2R40, RNASEH1, SUCNR1, PON3, PAK2, CACFD1, MAP7D1, SYTL3, ANTXRL, REC8, RTL4, RPS6KA5, DOCK9, PAX3, RNF185, KRT4,
PSD3, PRKAG3, STK11, TRIM25, SP110, MYH14, LPAR4, BFAR, CLDND1, RPTOR, KDM6A, AQP4, FAP, MYPOP, LRRC39, MON1B, LRRC52, TUBGCP4, PPP2R2C, DBI, SNX24, FOXK1, PLEKHO1, FURIN, GDF11,
IER3, MITD1, GRM1, RPSA, SOWAHD, BNIP5, SPAM1, DNAJC3, UEVLD, THEMIS, IRGM, APOL2, TAS1R1, ZDHHC18, BMAL1, DTNA, IGFALS, RBBP4, MLLT1, NPR1, HTRA3, B9D2, GRXCR2, TRIB1, TPK1,
PHF5A, FGF6, ADCY4, HSPA12B, WDR76, KRT35, RASSF3, NOTUM, EFR3A, ZFAND5, C21orf91, COX4I2, POU3F4, LATS2, ATF7IP, FAHD1, AAAS, SLC12A4, RAB5IF, HIPK3, ELOVL2, SLC25A46, SAMD4B, DHRS7B, KLHL31,
DNALI1, CIC, RS1, CIPC, ABCA8, L3MBTL3, PHACTR2

Low expression (195):
FSTL5, OR7C1, SLF1, NEIL2, HAUS6, MTAP, KCNJ2, ZNF394, PNOC, DNAJB9, SNAPC2, DCLRE1C, MEOX2, MKRN2OS, SLC5A12, ADSS2, AGR2, CWH43, FZD6, DEDD, NCAPG2, TSHR, PTGS1, ZBTB1, MYOT,
CFAP20DC, OPRM1, PYGL, ESR1, HMX1, GPR55, RPL27A, CHIC2, DUSP19, MAK, TLR2, NR2E1, PTPN11, ZSWIM6, COX15, ZNF511, ATG5, ZSCAN21, LTA4H, IGBP1, TBC1D14, AMHR2, WDR35, ADCK1, UBE2N,
STXBP6, SLC22A24, NTPCR, MVK, GPR82, ARF5, VN1R4, NME5, SHOC2, CACNB3, BLVRA, IRX3, GC, KCNG2, ATP5MF, FDPS, SIPA1L2, LRRC7, PPIA, MB, OR4K5, ERH, NKAPD1, CHRNA2, PCDH11X,
BTRC, TPPP, TSEN34, SLC35F2, DMTN, TNF, PTP4A2, KEAP1, RPS16, ICA1L, SMURF1, MYCBP2, SEC61A2, TCEAL6, ROBO1, CHSY3, OR13C8, RNASE9, IDS, TP53, FAM171B, GK2, PSMA7, COX19, TRERF1,
SLC22A17, EIF3D, CPXM1, SNCA, APC, PTPRN, PDGFC, LSS, TRO, AP2M1, TDRD7, SRD5A1, ZNF226, NRP1, CDK9, IPO4, CAPN7, ZMYND15, RPS23, AMOTL1, DYNLL1, RMDN1, TMTC4, RGS4, THAP4,
IFT74, FAM3C, GMPR, AKAP11, NOD1, GTPBP4, SIGIRR, OPRL1, TOX3, HMGB4, TMEM179, TCEAL9, SOX11, TNFAIP6, LENG9, CNIH3, NRSN1, ASB7, FCRL5, SEC31A, ZNF354B, SNAPC1, CACNA1B, MAPK8IP3, MYL4,
MOB1A, BPIFB6, MARCKSL1, SLC17A8, FTO, ANKRA2, BMPR2, XPR1, TRAK2, TUBB2A, EVL, UCHL1, STX7, EHF, LRP3, ARHGAP27, CHRNA7, MED11, TP53BP1, HSPH1, PLD3, PAM, SLC39A11, GPRASP3, ZNF773,
RGS17, DSG4, CPA4, CCDC124, MOSPD3, MSL3, RPL8, JAM3, RALYL, ANO4, CPNE4, GALNS, NOL6, TTC27, BUB1B, CACNA2D1, CPSF2, DDHD1, DPYSL5, CCDC184
